Organism: Rattus norvegicus
Source: Gene Ontology annotations
Aspect: biological process
Evidence codes: IMP mutant phenotype

Genes annotated directly (1):
- Nr4a1 (nuclear receptor subfamily 4, group A, member 1): involved in, IMP PMID:29530712

GO term: neurotransmitter secretion involved in regulation of skeletal muscle contraction
The regulated release of neurotransmitter into the synaptic cleft involved in skeletal muscle contraction. A neurotransmitter is any of a group of substances that are released on excitation from the axon terminal of a presynaptic neuron of the central or peripheral nervous system and travel across the synaptic cleft to either excite or inhibit the target cell. Among the many substances that have the properties of a neurotransmitter are acetylcholine, noradrenaline, adrenaline, dopamine, glycine, gamma aminobutyrate, glutamic acid, substance P, enkephalins, endorphins and serotonin.
Identifier: GO:0014860
Synonyms: neurotransmitter secretion involved in control of skeletal muscle contraction
Parent terms: is a neurotransmitter secretion; part of regulation of skeletal muscle contraction by neural stimulation via neuromuscular junction
